Relations of Homo sapiens ARHGEF37 in curated interaction databases, through Pathway Commons

ARHGEF37 interacts with BIN3 (BioGRID) [PMID 26186194, 33961781]; DDX39A (BioGRID) [PMID 32393512]; HNRNPL (BioGRID) [PMID 28611215]; MECOM (BioGRID) [PMID 23858473]; PRKN (BioGRID) [PMID 35256949]; PRPS2 (BioGRID) [PMID 33961781].